# abdominal tergite 6

Organism: Drosophila melanogaster
Source: FlyBase phenotype annotations (phenotypic class, or the anatomical structure affected)

Any abdominal tergite (FBbt:00004476) that is part of some abdominal segment 6 (FBbt:00000027).

Genes whose perturbation gives this phenotype (26):
- Sxl (Sex lethal): Sxl<M12> (male) PMID:20837995
- bab1 (bric a brac 1): bab1<D1> (female) PMID:11973274; bab1<P> (female) PMID:11973274; bab1<A128.1F3> (female) PMID:11973274
- Glut1 (Glucose transporter 1): Glut1<d05758> (female) PMID:25933381
- Asx (Additional sex combs): Asx<P1> PMID:10394912
- Scm (Sex comb on midleg): Scm<D1> (male) PMID:11274417
- kkv (krotzkopf verkehrt): kkv<c06225> (female) PMID:25933381
- klar (klarsicht): klar<d05910> (female) PMID:25933381
- loco (locomotion defects): loco<d09879> (female) PMID:25933381
- dally (division abnormally delayed): dally<f01097> (female) PMID:25933381
- frm (farmer): frm<e01211> (female) PMID:25933381
- Abd-B (Abdominal B): Abd-B<Fab7-2> PMID:11741549; Abd-B<iab-6.4> PMID:21203501; Abd-B<iab7-Plac132> PMID:7828822; 15 more
- Fili (Fish-lips): Fili<f04573> (female) PMID:25933381
- bab2 (bric a brac 2): bab2<E1> (female) PMID:11973274; bab2<D1> (female) PMID:11973274; bab2<E3> (female) PMID:11973274
- cpl (cupola): cpl<1>
- Efa6 (Exchange factor for Arf 6): Efa6<f03479> (female) PMID:25933381
- Prosbeta6 (Proteasome beta6 subunit): Prosβ6<1.tSa> PMID:8415617
- pns (pinstripe): pns<c04511> (female) PMID:25933381
- lgh (longhaired): lgh<1>
- vir (virilizer): vir<ts> (heat sensitive) PMID:28305793
- trx (trithorax): trx<M17> (male) PMID:10224264; trx<Z16> (male) PMID:10224264; trx<Z32> (male) PMID:10224264; 4 more
- sub (subito): sub<Dub> (heat sensitive) PMID:8005447
- ScsbetaG (Succinyl-coenzyme A synthetase beta subunit, GDP-forming): ScsβG<e01940> (female) PMID:25933381
- kay (kayak): kay<f02002> (female) PMID:25933381
- egh (egghead): egh<1> PMID:4631596; egh<5> PMID:4631596
- Pcl (Polycomblike): Pcl<1> PMID:6813190; Pcl<3> PMID:6813190
- tfc (triforce): tfc<e00088> (female) PMID:25933381

Identifier: FBbt:00004795
Parent terms: is a abdominal tergite; part of adult abdominal segment 6
